Organism: Homo sapiens
Source: Probes & Drugs

Targets (5):
- PDE3A (phosphodiesterase 3A): biochemical pActivity 9.4
- PDE3B (phosphodiesterase 3B): biochemical pActivity 9.4
- PDE4A (phosphodiesterase 4A): biochemical pActivity 5.83
- PDE4B (phosphodiesterase 4B): biochemical pActivity 8.52
- PDE4D (phosphodiesterase 4D): biochemical pActivity 8.52; cellular pActivity 8.52

Compound: Orismilast
